Organism: Homo sapiens
Source: Harmonizome dataset GeneRIF Biological Term Annotations
Set type: biological term
Association: gene-biological term associations from literature-supported statements describing functions of genes
Measurement: association by literature curation

Genes (11):
BDNF, COMT, CRP, DAOA, FGF2, HCRT, IGF1, IL6, NGF, NTF3, TNF

Gene set: manic
